sporadic breast cancer
Xenopus tropicalis, Alliance of Genome Resources disease annotations

A breast carcinoma that occurs in people who do not have a family history of that cancer or an inherited change in their DNA that would increase their risk for that cancer.

Identifier: DOID:8029
Parent terms: is a breast carcinoma
Evidence codes: IEA electronic annotation

Associated genes (5):
- pten (phosphatase and tensin homolog): implicated via orthology, IEA based on PTEN (Hsa)
- esr1 (estrogen receptor 1): implicated via orthology, IEA based on ESR1 (Hsa)
- mlh1 (mutL homolog 1): implicated via orthology, IEA based on MLH1 (Hsa)
- phb1 (prohibitin 1): implicated via orthology, IEA based on PHB1 (Hsa)
- mthfr (methylenetetrahydrofolate reductase (NAD(P)H)): implicated via orthology, IEA based on MTHFR (Hsa)
